# PVR

Organism: Homo sapiens
Source: Harmonizome dataset Pathway Commons Protein-Protein Interactions
Set type: interacting protein
Association: protein-protein associations from low-throughput or high-throughput protein-protein interaction data
Measurement: association by data aggregation

poliovirus receptor. The protein encoded by this gene is a transmembrane glycoprotein belonging to the immunoglobulin superfamily. The external domain mediates cell attachment to the extracellular matrix molecule vitronectin, while its intracellular domain interacts with the dynein light chain Tctex-1/DYNLT1. The gene is specific to the primate lineage, and serves as a cellular receptor for poliovirus in the first step of poliovirus replication. Multiple transcript variants encoding different isoforms have been found for this gene. [provided by RefSeq, Oct 2008] (NCBI Entrez Gene Database, 5817)

Genes (19):
AP1M2, CD226, CD96, CDH1, DYNLT1, DYNLT3, ELAVL1, NECTIN1, NECTIN3, NRF1, PLA2G3, SRC, TIGIT, TJP1, TNFRSF12A, UBC, VTN, WNK1, ZC3HAV1

Link: http://www.ncbi.nlm.nih.gov/gene/5817
